microRNA set: EARS2
Species: Homo sapiens
Database: miEAA, NPInter mature

microRNAs (10):
- hsa-miR-145-3p
- hsa-miR-218-1-3p
- hsa-miR-296-3p
- hsa-miR-326
- hsa-miR-330-3p
- hsa-miR-331-3p
- hsa-miR-362-5p
- hsa-miR-500b-5p
- hsa-miR-760
- hsa-miR-92a-1-5p
